Gene list: HCC2108
Species: Homo sapiens
Database: Harmonizome dataset CCLE Cell Line Gene Expression Profiles
Description: cell line derived from lung (Cancer Cell Line Encyclopedia)
Set type: cell line
Association: gene-cell line associations by differential expression of gene across cell lines
Measurement: gene expression by microarray

High expression (197):
LHX1, SFR1, SLC4A7, DNTTIP1, VCAM1, MAP3K20, DTWD1, RAB9B, BDKRB2, RORB, KYNU, ATP2B1, RPS6KA6, PSME4, CHST7, SLC20A1, ZC3H12C, FAM20A, CHRNA9, GABRG1, XIRP2, SNTB2, DSTNP2, STC1, CH25H,
CDC27, PID1, STYX, MYPN, BDKRB1, CSF3, STK17A, ELMOD1, LMNTD1, CDCP1, IL1B, USP9X, WASHC5, KDM4D, OPN4, SLC45A1, SEC24B-AS1, MTHFD2L, ACP3, ACOX2, DIRAS3, RNF212, APLP2, CCL20, PTPRO,
SEPTIN4, SCNN1G, PNLIPRP3, ALKBH8, CXCL1, HAS3, LOC401052, CXCL6, APBB2, COXFA4L3, CHRDL2, KBTBD3, CNEP1R1, RLIM, EGR2, MIR100HG, TLCD5, CLMP, MAJIN, SLC9A6, CHIC2, ZPBP, HGF, MED19, CCDC85B,
IGLV3-25, BLID, CXCL2, EGLN1, FAM133A, PDP2, EFHD2, ADAM17, SLC26A8, ATP8B3, RPS6KA3, ERCC6L, DCUN1D4, TIMP1, GFPT2, THUMPD1, GPAT3, IFNGR2, CCL7, EOMES, INSYN2A, EID1, FGD1, CXCL5, NSMCE2,
RSPH9, ERCC4, CHIC1, SNX21, KANSL1-AS1, FAXDC2, SEC14L2, UBE2C, PVT1, ZFP91, LRP1B, FAM199X, SLC9A5, CYP2C19, RASL10A, SLC25A12, GK, ARF2P, SIRPB1, FMNL2, ATG7, RASSF10, ERRFI1, CCL2, CREB5,
PPM1J, LOC100507560, NOG, ROBO3, ITPRIP, MRTFB, UPRT, ZNRD2, C11orf71, LRIF1, BATF2, KIR2DL3, GRB14, LINC00339, ROS1, RASSF8, TIMM23, NHS, LRRIQ3, ODAD3, IGF2BP3, PLEKHA3, B3GNT5, ARL2, PF4,
NAP1L2, IFNA5, LOC401317, CXCL3, DPCD, COQ2, RPGRIP1L, IL13RA2, WDR54, CACNG7, LOC100130815, EI24, PTGER2, GPKOW, BET1, IL1A, LOC100507054, PRRG1, PDZD9, CMKLR1, CFAP418, UAP1, NPAS2, MAGEE1, HDAC8,
FGF2, SNAP47, ADAMTS6, SLC9A7, THSD4, RNASE11, NDUFB8, IL18, KSR2, VEGFC, TM2D3, ZNF365, SYTL2, SCNN1B, USP27X, SRY, EPPIN, PSMB3, CUL5, SLC5A3, NUMB, HS2ST1

Low expression (118):
- PCDHB17P (protocadherin beta 17 pseudogene)
- ZRANB2-AS1 (ZRANB2 antisense RNA 1)
- SRMS (src-related kinase lacking C-terminal regulatory tyrosine and N-terminal myristylation sites)
- SNHG29 (small nucleolar RNA host gene 29)
- SNHG32 (small nucleolar RNA host gene 32)
- RNPEPL1 (arginyl aminopeptidase like 1)
- RTN4RL1 (reticulon 4 receptor like 1)
- CFAP410 (cilia and flagella associated protein 410)
- PRM3 (protamine 3)
- CD27 (CD27 molecule)
- DPH7 (diphthamide biosynthesis 7)
- ABHD16A (abhydrolase domain containing 16A, phospholipase)
- FLJ32154
- AKR1C4 (aldo-keto reductase family 1 member C4)
- DXO (decapping exoribonuclease)
- MIGA2 (mitoguardin 2)
- UBOX5 (U-box domain containing 5)
- PPP1R37 (protein phosphatase 1 regulatory subunit 37)
- GALR2 (galanin receptor 2)
- NPAS1 (neuronal PAS domain protein 1)
- MICOS10 (mitochondrial contact site and cristae organizing system subunit 10)
- NPFFR1 (neuropeptide FF receptor 1)
- CHADL (chondroadherin like)
- OXCT1 (3-oxoacid CoA-transferase 1)
- PRLHR (prolactin releasing hormone receptor)
- DPPA2 (developmental pluripotency associated 2)
- TRIM39 (tripartite motif containing 39)
- SPEG (striated muscle enriched protein kinase)
- SREBF2 (sterol regulatory element binding transcription factor 2)
- DIO3OS (DIO3 opposite strand upstream RNA)
- LGR6 (leucine rich repeat containing G protein-coupled receptor 6)
- H4C5 (H4 clustered histone 5)
- NECTIN4 (nectin cell adhesion molecule 4)
- SCARF2 (scavenger receptor class F member 2)
- RDH16 (retinol dehydrogenase 16)
- GLYATL1 (glycine-N-acyltransferase like 1)
- CDK5RAP2 (CDK5 regulatory subunit associated protein 2)
- FANCC (FA complementation group C)
- APOA4 (apolipoprotein A4)
- LMBRD1 (LMBR1 domain containing 1)
- COL11A2 (collagen type XI alpha 2 chain)
- RNF167 (ring finger protein 167)
- SHLD1 (shieldin complex subunit 1)
- SPACA3 (sperm acrosome associated 3)
- MROH8 (maestro heat like repeat family member 8)
- CLEC3A (C-type lectin domain family 3 member A)
- SPATA13 (spermatogenesis associated 13)
- FBXW2 (F-box and WD repeat domain containing 2)
- PRRG2 (proline rich and Gla domain 2)
- ALX3 (ALX homeobox 3)
- XGY2 (XG Y-linked 2 (pseudogene))
- DDA1 (DET1 and DDB1 associated 1)
- SLC2A5 (solute carrier family 2 member 5)
- CDH22 (cadherin 22)
- UCP3 (uncoupling protein 3)
- GLUL (glutamate-ammonia ligase)
- C2CD4B (C2 calcium dependent domain containing 4B)
- CRISP3 (cysteine rich secretory protein 3)
- ZNF865 (zinc finger protein 865)
- FOLR3 (folate receptor gamma)
- KRTAP4-3 (keratin associated protein 4-3)
- ZP1 (zona pellucida glycoprotein 1)
- TRIM51 (tripartite motif-containing 51)
- BAG1 (BAG cochaperone 1)
- KLHDC8A (kelch domain containing 8A)
- B3GAT1-DT (B3GAT1 divergent transcript)
- CALML5 (calmodulin like 5)
- STAU2 (staufen double-stranded RNA binding protein 2)
- SSC5D (scavenger receptor cysteine rich family member with 5 domains)
- VPS52 (VPS52 subunit of GARP complex)
- INPP5K (inositol polyphosphate-5-phosphatase K)
- LIMK2 (LIM domain kinase 2)
- AUP1 (AUP1 lipid droplet regulating VLDL assembly factor)
- SLC19A4P (solute carrier family 19 member 4, pseudogene)
- RNF19A (ring finger protein 19A, RBR E3 ubiquitin protein ligase)
- EIF2B5 (eukaryotic translation initiation factor 2B subunit epsilon)
- TSTD2 (thiosulfate sulfurtransferase like domain containing 2)
- GTF3C5 (general transcription factor IIIC subunit 5)
- FXR2 (FMR1 autosomal homolog 2)
- PROCA1 (protein interacting with cyclin A1)
- NAXD (NAD(P)HX dehydratase)
- WWC3 (WWC family member 3)
- HDAC10 (histone deacetylase 10)
- SPOUT1 (SPOUT domain containing methyltransferase 1)
- GSC2 (goosecoid homeobox 2)
- RBBP8NL (RBBP8 N-terminal like)
- FXYD6 (FXYD domain containing ion transport regulator 6)
- LOC90834
- MED22 (mediator complex subunit 22)
- SURF6 (surfeit 6)
- ILRUN (inflammation and lipid regulator with UBA-like and NBR1-like domains)
- PLXNB1 (plexin B1)
- KCNA6 (potassium voltage-gated channel subfamily A member 6)
- GLRA1 (glycine receptor alpha 1)
- MAP3K1 (mitogen-activated protein kinase kinase kinase 1)
- DLST (dihydrolipoamide S-succinyltransferase)
- NRM (nurim)
- LEO1 (LEO1 component of Paf1/RNA polymerase II complex)
- COLEC11 (collectin subfamily member 11)
- CUL9 (cullin 9)
- ITGAE (integrin subunit alpha E)
- ECEL1 (endothelin converting enzyme like 1)
- TPRN (taperin)
- GFRA4 (GDNF family receptor alpha 4)
- SYNE2 (spectrin repeat containing nuclear envelope protein 2)
- NEUROG3 (neurogenin 3)
- KMT5C (lysine methyltransferase 5C)
- GLE1 (GLE1 RNA export mediator)
- BTBD17 (BTB domain containing 17)
- PRSS22 (serine protease 22)
- ZNF474 (zinc finger protein 474)
- PRRC2B (proline rich coiled-coil 2B)
- FLOT2 (flotillin 2)
- PAPPA2 (pappalysin 2)
- GOLGA7 (golgin A7)
- FAM225A (family with sequence similarity 225 member A)
- FARP1 (FERM, ARH/RhoGEF and pleckstrin domain protein 1)
- SMARCD1 (SWI/SNF related BAF chromatin remodeling complex subunit D1)
